Viral hepatitis
Homo sapiens, miEAA, MNDR precursor

microRNAs (8):
- hsa-let-7b
- hsa-let-7c
- hsa-mir-122
- hsa-mir-196a-1
- hsa-mir-197
- hsa-mir-22
- hsa-mir-34b
- hsa-mir-34c
